Organism: Homo sapiens
Source: ChEA3 tissue library, hematopoietic
Content: genes co-expressed with the factor in samples of this tissue

Co-expressed genes (300):
RP13-77O11.12, ACTRT2, VN1R28P, MTND4LP20, AC093084.1, IGLJ5, RP11-753C18.8, KRTAP10-13P, LARP7P4, OR8D2, RP11-366M4.18, RP11-402P6.9, RP11-448K10.1, KLK8, RPS28P1, OR5BN2P, HOXD11, RP11-402P6.15, AP001425.14, RP11-710E1.1, POU5F1P7, TMPRSS15, RBMXP2, AP3B2, NDUFB9P1,
EPHX4, CDADC1, LINC02914, ITPRID1, TRAV36DV7, RP11-268G12.2, RP11-41L14.1, CCDC140, RBM22P13, DLGAP2, SRIP2, RARB, RP11-511B7.1, RP11-123J14.1, RP11-408E5.4, CEACAM16, ZNF736P2Y, ELOA3DP, RP11-718B12.1, RP11-338O1.3, OR52K2, FAUP2, PDLIM1P1, GGNBP2, RP13-643D4.1,
TSPY13P, TAC1, RP11-340C20.3, OR2Y1, RCC2P1, AOX1, RP1-85D24.3, RP11-1281K21.9, RP1-85D24.2, RPL21P50, RP1-85D24.1, CETN1, SRIP3, RP11-707M1.9, RP11-402P6.13, RP11-101E5.7, POM121L4P, RP11-241F15.5, MTCO3P31, RBMXP4, TUBB4BP1, SIGLEC20P, RP11-70K10.2, PRSS59P, RP11-585K6.2,
RP11-1072C15.7, IGFL1P2, MRPS17P5, VN1R6P, KRTAP19-3, RP11-421N10.1, RP11-260A9.1, MTCYBP10, AKAP19, RP11-15P13.1, SALL4P1, ADAD1P2, OR2A41P, PMP2, AC104297.1, COX5BP8, RPL9P31, CIBAR2, FAM201B, CFAP57, SMARCE1P2, CCNG1P1, RP11-88L20.1, SFMBT1, RP11-322L17.1,
TRDN, BNIP3P34, RP1-107N3.1, APLP1, AK6P2, SERPINA12, CCDC74B, RP5-937E21.1, AC007389.2, AC008265.2, ZNF705D, RP11-746P2.6, GTF2A1L, LRRC34P1, RP6-159A1.2, CTD-2272G21.3, SPDYE21, FDPSP4, RP11-556I14.3, DGKB, GPM6BP3, CTD-2200P10.1, SPDYE1, NSUN5P1, DDX3P3,
IGLVIVOR22-1, RP11-119H12.3, MILR1, TRIM4, PIGFP1, GABARAPL3, CACNA2D1, RP11-1217F2.22, PNLIPRP1, RP11-344N17.6, HSD17B1, GRAMD4P2, RPL23AP73, KRTAP13-1, PECR, TXNDC2, SPTLC3, TPMT, KRT8P20, ENSAP1, NCKAP1, RGS8, FBXL18, CIZ1, SKINT1L,
RP11-195C7.3, ADGRE1, MTND1P26, TTC1, MTERF1, REXO1L2P, OR4F28P, UTS2B, SNRPCP2, MTND1P17, FBXO15, RP11-366M4.17, TMEM145, MTCO2P8, EIF4A2P3, PDCL3P3, HOXD10, CPXM2, RPL30P16, KIAA2012, CDC27P1, SPDYE6, PPP1R1C, COX6B1P4, SETD5,
IGHVII-30-43, LHCGR, FRG2HP, FOXP1, ATP5MC1P3, HTN1, BTF3P11, PACRG, RP11-65E10.1, CDK13, RPL23AP29, HYDIN, SRARP, COPS7B, KRT71, ADCY2, PDE11A, FRRS1L, RP11-162G10.1, SPATA31C1, SLC45A1, ABCC12, UGT3A1, IP6K3, RP11-358N4.6,
RP11-665C14.1, SORCS1, STOML1, TMC2, KRT20, PAX2, NR1I3, SYNDIG1, STMP1, ADAD1, ACE2, COL19A1, CECR7, LRRC72, AC087651.2, EPHB4, CHCHD4P5, IRAK2, KIF6, ZSWIM7, CYP2C19, ZNF285, EVX2, PPIAP16, ABCA2,
TSPAN19, MARCHF1, OR4U1P, ZNF625, ERBB2, RP11-402K9.1, FHL5, JAKMIP3, PCDHA4, RPL7AP23, KIFC3, CCDC91, ORC2, PDE6A, NBPF3, NKAIN1P1, CHN1, SRPK3, RASSF6, MOSPD2, MS4A10, TSGA10, FGGY, AOPEP, AP002962.1,
LGI2, ZNF670-ZNF695, CATIP, SCN3A, SHANK1, GSDMA, SP5, ANKRD20A8P, RP6-218J18.2, FAM177A1, RP11-411B10.4, COMMD10, TMEM212, XX-CR54.1, RP11-40G16.1, GRAMD4P3, FAM47E, TMEM143, TNFRSF9, ZNF37A, FUT5, RP11-680E19.2, DEPDC1B, C12orf60, SYTL2,
BARX2, CYB5AP5, SP100, ZNF70, OR4K1, DIAPH3, C4orf36, CTB-16J4.1, POLB, RPUSD4, SHISAL2B, GLDN, HMGB1P47, PRKRA, TNFRSF19, FAM174B, RP11-844G16.1, CDH6, CYP46A1, ADAT1, NBDY, PPARG, HOXD9, FBXO48, RP11-374M1.9

Transcription factor: ZNF705A (zinc finger protein 705A)
